Organism: Xenopus laevis
Source: Gene Ontology annotations
Aspect: molecular function
Evidence codes: IEA electronic annotation

Genes annotated directly (2):
- gne.L (glucosamine (UDP-N-acetyl)-2-epimerase/N-acetylmannosamine kinase L homeolog): enables, IEA
- gne.S (glucosamine (UDP-N-acetyl)-2-epimerase/N-acetylmannosamine kinase S homeolog): enables, IEA

GO term: UDP-N-acetylglucosamine 2-epimerase activity
Catalysis of the reaction: UDP-N-acetyl-D-glucosamine = UDP-N-acetyl-D-mannosamine.
Identifier: GO:0008761
Parent terms: is a racemase and epimerase activity, acting on carbohydrates and derivatives
